ZNF296 (zinc finger protein 296)
Homo sapiens, TransmiR v3, ChIP-seq

Level 1: binding at a predicted promoter (9):
hsa-mir-12136, hsa-mir-1302-10, hsa-mir-1302-3, hsa-mir-4485, hsa-mir-4728, hsa-mir-4793, hsa-mir-4999, hsa-mir-7-3, hsa-mir-9718

Level 2: binding at a promoter supported by high-throughput data (10):
hsa-mir-2909 hsa-mir-4503 hsa-mir-4782 hsa-mir-5000 hsa-mir-5001 hsa-mir-5009 hsa-mir-5094 hsa-mir-591 hsa-mir-6859-3 hsa-mir-6866
